AL049542.1
Homo sapiens, miEAA, NPInter mature

microRNAs (4):
- hsa-miR-296-3p
- hsa-miR-326
- hsa-miR-330-3p
- hsa-miR-760
